microRNA set: regulation of cellular senescence (GO:2000772)
Species: Rattus norvegicus
Database: miEAA, GO Annotations indirect mature

microRNAs (5):
rno-miR-30b-5p rno-miR-30c-5p rno-miR-34a-5p rno-miR-30a-5p rno-miR-181a-5p
